Organism: Drosophila melanogaster
Source: Alliance of Genome Resources disease annotations
Evidence codes: IEA electronic annotation

Associated genes (1):
- PIG-B (Phosphatidylinositol glycan anchor biosynthesis class B): implicated via orthology, IEA based on PIGB (Hsa)

Disease: developmental and epileptic encephalopathy 80
A developmental and epileptic encephalopathy characterized by onset in the first year of life of refractory seizures, severe global developmental delay, and defective synthesis of glycosylphosphatidylinositol that has material basis in homozygous or compound heterozygous mutation in the PIGB gene on chromosome 15q21.3.
Identifier: DOID:0112216
Synonyms: DEE80; early infantile epileptic encephalopathy 80; EIEE80; glycophosphatidylinositol biosynthesis defect 20; glycosylphosphatidylinositol biosynthesis defect 20; GPIBD20
Parent terms: is a early infantile epileptic encephalopathy; is a autosomal recessive disease; is a developmental and epileptic encephalopathy; is a Glycosylphosphatidylinositol Deficiency
